GO term: symbiont-mediated evasion of host immune response
Species: Candida tropicalis MYA-3404
Database: Gene Ontology annotations
Description: A process by which an organism avoids the effects of the host organism's immune response. The host is defined as the larger of the organisms involved in a symbiotic interaction.
Identifier: GO:0042783
Synonyms: evasion of host immune response; immune evasion
Parent terms: is a symbiont-mediated perturbation of host immune response; is a response to host immune response
Child terms with annotated genes: symbiont-mediated evasion of host innate immune response (1)
Aspect: biological process
Evidence codes: IEA electronic annotation

Genes annotated directly: acts upstream of or within, IEA (10):
CAP1 CPH1 CTRG_04738 CUP2 CYR1 GPR1 PRA1 SSD1 SSK1 VPS11

Further genes annotated to more specific terms (1):
NMD5
